Organism: Homo sapiens
Source: Harmonizome dataset DGIdb Drug Targets 2026
Set type: drug
Association: protein-drug associations by data aggregation and curation
Measurement: association by data aggregation

Genes (17):
- RPS6KA1 (ribosomal protein S6 kinase A1)
- MAP3K2 (mitogen-activated protein kinase kinase kinase 2)
- SGK1 (serum/glucocorticoid regulated kinase 1)
- MAP3K1 (mitogen-activated protein kinase kinase kinase 1)
- MAP2K1 (mitogen-activated protein kinase kinase 1)
- MAP2K2 (mitogen-activated protein kinase kinase 2)
- MAPK12 (mitogen-activated protein kinase 12)
- PRKCA (protein kinase C alpha)
- HRAS (HRas proto-oncogene, GTPase)
- RPS6KB1 (ribosomal protein S6 kinase B1)
- ROCK1 (Rho associated coiled-coil containing protein kinase 1)
- CHEK1 (checkpoint kinase 1)
- BRAF (B-Raf proto-oncogene, serine/threonine kinase)
- MAPK8 (mitogen-activated protein kinase 8)
- LCK (LCK proto-oncogene, Src family tyrosine kinase)
- AKT1 (AKT serine/threonine kinase 1)
- MAPK1 (mitogen-activated protein kinase 1)

Gene set: CI-1040
Link: https://dgidb.org/results?searchType=drug&searchTerms=CI-1040
